Organism: Homo sapiens
Source: Enrichr library DisGeNET
Set type: genes associated with a disease
Resource: https://www.disgenet.org

Genes (36):
- PNP (purine nucleoside phosphorylase)
- ERCC2 (ERCC excision repair 2, TFIIH core complex helicase subunit)
- PIK3CD (phosphatidylinositol-4,5-bisphosphate 3-kinase catalytic subunit delta)
- TFRC (transferrin receptor)
- ADA (adenosine deaminase)
- ZAP70 (zeta chain of T cell receptor associated protein kinase 70)
- BUB1B (BUB1 mitotic checkpoint serine/threonine kinase B)
- DCLRE1C (DNA cross-link repair 1C)
- RFXANK (regulatory factor X associated ankyrin containing protein)
- IL2RG (interleukin 2 receptor subunit gamma)
- IL17A (interleukin 17A)
- CD27 (CD27 molecule)
- IFNG (interferon gamma)
- SP110 (SP110 nuclear body protein)
- STAT1 (signal transducer and activator of transcription 1)
- LRBA (LPS responsive beige-like anchor protein)
- WAS (WASP actin nucleation promoting factor)
- AK2 (adenylate kinase 2)
- BCL10 (BCL10 immune signaling adaptor)
- B2M (beta-2-microglobulin)
- IKBKB (inhibitor of nuclear factor kappa B kinase subunit beta)
- LIG4 (DNA ligase 4)
- RAG2 (recombination activating 2)
- MALT1 (MALT1 paracaspase)
- TTC7A (tetratricopeptide repeat domain 7A)
- BCL11B (BCL11 transcription factor B)
- DOCK8 (dedicator of cytokinesis 8)
- LCK (LCK proto-oncogene, Src family tyrosine kinase)
- RASGRP1 (RAS guanyl releasing protein 1)
- ACP5 (acid phosphatase 5, tartrate resistant)
- ICOS (inducible T cell costimulator)
- HLA-A (major histocompatibility complex, class I, A)
- RAG1 (recombination activating 1)
- STK4 (serine/threonine kinase 4)
- CARD11 (caspase recruitment domain family member 11)
- TRBV20OR9-2 (T cell receptor beta variable 20/OR9-2 (non-functional))

Gene set: Combined immunodeficiency
